Reduced uroporphyrinogen decarboxylase activity
Homo sapiens, Human Phenotype Ontology gene annotations

Activity of the enzyme uroporphyrinogen decarboxylase (UROD; EC 4.1.1.37) below the lower limit of normal.

Identifier: HP:0034715
Parent terms: is a Abnormal circulating enzyme concentration or activity

Genes with this phenotype in their diseases (1):
- UROD (uroporphyrinogen decarboxylase): familial porphyria cutanea tarda (OMIM:176100)
